Sjogren's syndrome
Saccharomyces cerevisiae S288C, Alliance of Genome Resources disease annotations

An autoimmune disease that involves attack of immune cells which destroy the exocrine glands that produce tears and saliva.

Identifier: DOID:12894
Synonyms: Sicca Syndrome; Sjogren Syndrome; Sjögren syndrome; xerodermosteosis
Parent terms: is a autoimmune disease of exocrine system; is a dry eye syndrome; is a rheumatoid arthritis; is a Xerostomia
Evidence codes: IEA electronic annotation

Associated genes (3):
- HMX1 (Hmx1p): marker via orthology, IEA based on Hmox1 (Rno)
- BCK1 (mitogen-activated protein kinase kinase kinase BCK1): implicated via orthology, IEA based on Map3k14 (Mmu)
- PTP1 (tyrosine protein phosphatase PTP1): implicated via orthology, IEA based on PTPN22 (Hsa)
